Organism: Homo sapiens
Source: miEAA, miRTarBase mature

microRNAs (25):
- hsa-let-7a-5p
- hsa-let-7b-5p
- hsa-let-7c-5p
- hsa-let-7d-5p
- hsa-let-7e-5p
- hsa-let-7f-5p
- hsa-let-7g-5p
- hsa-let-7i-5p
- hsa-miR-1-3p
- hsa-miR-192-5p
- hsa-miR-3529-5p
- hsa-miR-379-5p
- hsa-miR-3927-3p
- hsa-miR-4458
- hsa-miR-4500
- hsa-miR-4710
- hsa-miR-665
- hsa-miR-6807-5p
- hsa-miR-6831-5p
- hsa-miR-6840-3p
- hsa-miR-6863
- hsa-miR-7855-5p
- hsa-miR-877-3p
- hsa-miR-92a-3p
- hsa-miR-98-5p

microRNA set: RRM1
